GO term: glycosaminoglycan catabolic process
Species: Macaca mulatta
Database: Gene Ontology annotations
Description: The chemical reactions and pathways resulting in the breakdown of glycosaminoglycans, any one of a group of linear polysaccharides composed of repeating disaccharide units.
Identifier: GO:0006027
Synonyms: glycosaminoglycan breakdown; glycosaminoglycan catabolism; glycosaminoglycan degradation
Parent terms: is a aminoglycan catabolic process; is a glycosaminoglycan metabolic process
Child terms with annotated genes: peptidoglycan catabolic process (6); hyaluronan catabolic process (17)
Aspect: biological process
Evidence codes: IBA biological aspect of ancestor; IEA electronic annotation; ISS sequence or structural similarity

Genes annotated directly (3):
- HYAL2 (hyaluronidase 2): involved in, IEA; ISS
- SGSH (N-sulfoglucosamine sulfohydrolase): involved in, IBA; IEA
- IDS (iduronate 2-sulfatase): involved in, IEA

Further genes annotated to more specific terms (22):
HYAL4, HEXB, PGLYRP3, SPAM1, SLC9A1, PGLYRP4, PGLYRP2, HEXA, CD44, HYAL3, TGFB1, LYVE1, CEMIP, A0A1D5RJU6, GUSBA, HMMR, PGLYRP1, LYG2, LYG1, STAB2, HYAL1, CEMIP2
